# GO0006531 aspartate metabolic process

Organism: Mus musculus
Source: miEAA, miRWalk GO mature

microRNAs (1):
mmu-miR-340-5p
